# Adrenal adenoma

Organism: Homo sapiens
Source: miEAA, MNDR precursor

microRNAs (529):
hsa-let-7a-1, hsa-let-7a-2, hsa-let-7a-3, hsa-let-7b, hsa-let-7c, hsa-let-7d, hsa-let-7e, hsa-let-7f-1, hsa-let-7f-2, hsa-let-7g, hsa-let-7i, hsa-mir-1-1, hsa-mir-1-2, hsa-mir-100, hsa-mir-101-1, hsa-mir-101-2, hsa-mir-103a-1, hsa-mir-103a-2, hsa-mir-103b-1, hsa-mir-103b-2, hsa-mir-105-1, hsa-mir-105-2, hsa-mir-106a, hsa-mir-106b, hsa-mir-107,
hsa-mir-10a, hsa-mir-10b, hsa-mir-1179, hsa-mir-1181, hsa-mir-1183, hsa-mir-1202, hsa-mir-1207, hsa-mir-122, hsa-mir-1224, hsa-mir-1227, hsa-mir-1228, hsa-mir-1229, hsa-mir-1231, hsa-mir-1233-1, hsa-mir-1233-2, hsa-mir-1234, hsa-mir-124-1, hsa-mir-124-2, hsa-mir-124-3, hsa-mir-1245a, hsa-mir-1245b, hsa-mir-1246, hsa-mir-1249, hsa-mir-1256, hsa-mir-1258,
hsa-mir-125a, hsa-mir-125b-1, hsa-mir-125b-2, hsa-mir-126, hsa-mir-1260a, hsa-mir-1266, hsa-mir-127, hsa-mir-1271, hsa-mir-1273c, hsa-mir-1275, hsa-mir-128-1, hsa-mir-128-2, hsa-mir-1285-1, hsa-mir-1285-2, hsa-mir-1286, hsa-mir-129-1, hsa-mir-129-2, hsa-mir-1290, hsa-mir-1293, hsa-mir-1296, hsa-mir-1297, hsa-mir-1299, hsa-mir-1301, hsa-mir-1302-1, hsa-mir-1302-2,
hsa-mir-1302-3, hsa-mir-1302-4, hsa-mir-1302-5, hsa-mir-1302-6, hsa-mir-1302-7, hsa-mir-1302-8, hsa-mir-1303, hsa-mir-1305, hsa-mir-130a, hsa-mir-130b, hsa-mir-132, hsa-mir-1322, hsa-mir-1323, hsa-mir-133a-1, hsa-mir-133a-2, hsa-mir-133b, hsa-mir-134, hsa-mir-135a-1, hsa-mir-135a-2, hsa-mir-135b, hsa-mir-136, hsa-mir-137, hsa-mir-138-1, hsa-mir-138-2, hsa-mir-139,
hsa-mir-140, hsa-mir-141, hsa-mir-142, hsa-mir-143, hsa-mir-144, hsa-mir-145, hsa-mir-1469, hsa-mir-146a, hsa-mir-146b, hsa-mir-1471, hsa-mir-147a, hsa-mir-147b, hsa-mir-148a, hsa-mir-148b, hsa-mir-149, hsa-mir-150, hsa-mir-151a, hsa-mir-151b, hsa-mir-152, hsa-mir-153-1, hsa-mir-153-2, hsa-mir-154, hsa-mir-155, hsa-mir-15a, hsa-mir-15b,
hsa-mir-16-1, hsa-mir-16-2, hsa-mir-17, hsa-mir-181a-1, hsa-mir-181a-2, hsa-mir-181b-1, hsa-mir-181b-2, hsa-mir-181c, hsa-mir-181d, hsa-mir-182, hsa-mir-1827, hsa-mir-183, hsa-mir-184, hsa-mir-185, hsa-mir-186, hsa-mir-187, hsa-mir-188, hsa-mir-18a, hsa-mir-18b, hsa-mir-1909, hsa-mir-190a, hsa-mir-190b, hsa-mir-191, hsa-mir-1915, hsa-mir-192,
hsa-mir-193a, hsa-mir-193b, hsa-mir-194-1, hsa-mir-194-2, hsa-mir-195, hsa-mir-196a-1, hsa-mir-196a-2, hsa-mir-196b, hsa-mir-197, hsa-mir-198, hsa-mir-199a-1, hsa-mir-199a-2, hsa-mir-199b, hsa-mir-19a, hsa-mir-19b-1, hsa-mir-19b-2, hsa-mir-200a, hsa-mir-200b, hsa-mir-200c, hsa-mir-202, hsa-mir-204, hsa-mir-205, hsa-mir-206, hsa-mir-208a, hsa-mir-208b,
hsa-mir-20a, hsa-mir-20b, hsa-mir-21, hsa-mir-210, hsa-mir-211, hsa-mir-2110, hsa-mir-212, hsa-mir-214, hsa-mir-215, hsa-mir-216a, hsa-mir-216b, hsa-mir-217, hsa-mir-218-1, hsa-mir-218-2, hsa-mir-22, hsa-mir-221, hsa-mir-222, hsa-mir-223, hsa-mir-224, hsa-mir-2355, hsa-mir-23a, hsa-mir-23b, hsa-mir-24-1, hsa-mir-24-2, hsa-mir-25,
hsa-mir-26a-1, hsa-mir-26a-2, hsa-mir-26b, hsa-mir-27a, hsa-mir-27b, hsa-mir-28, hsa-mir-2861, hsa-mir-296, hsa-mir-297, hsa-mir-298, hsa-mir-299, hsa-mir-29a, hsa-mir-29b-1, hsa-mir-29b-2, hsa-mir-29c, hsa-mir-300, hsa-mir-301a, hsa-mir-301b, hsa-mir-302a, hsa-mir-302b, hsa-mir-302c, hsa-mir-302d, hsa-mir-302e, hsa-mir-302f, hsa-mir-30a,
hsa-mir-30b, hsa-mir-30c-1, hsa-mir-30c-2, hsa-mir-30d, hsa-mir-30e, hsa-mir-31, hsa-mir-3130-1, hsa-mir-3130-2, hsa-mir-3148, hsa-mir-3151, hsa-mir-3163, hsa-mir-3179-1, hsa-mir-3179-2, hsa-mir-3179-3, hsa-mir-3186, hsa-mir-3196, hsa-mir-32, hsa-mir-320a, hsa-mir-320b-1, hsa-mir-320b-2, hsa-mir-320c-1, hsa-mir-320c-2, hsa-mir-320d-1, hsa-mir-320d-2, hsa-mir-320e,
hsa-mir-323a, hsa-mir-323b, hsa-mir-324, hsa-mir-325, hsa-mir-326, hsa-mir-328, hsa-mir-329-1, hsa-mir-329-2, hsa-mir-330, hsa-mir-331, hsa-mir-335, hsa-mir-337, hsa-mir-338, hsa-mir-339, hsa-mir-33a, hsa-mir-33b, hsa-mir-340, hsa-mir-342, hsa-mir-345, hsa-mir-346, hsa-mir-34a, hsa-mir-34b, hsa-mir-34c, hsa-mir-361, hsa-mir-362,
hsa-mir-363, hsa-mir-365a, hsa-mir-365b, hsa-mir-367, hsa-mir-369, hsa-mir-370, hsa-mir-371a, hsa-mir-372, hsa-mir-373, hsa-mir-374a, hsa-mir-374b, hsa-mir-375, hsa-mir-376a-1, hsa-mir-376a-2, hsa-mir-376b, hsa-mir-376c, hsa-mir-377, hsa-mir-378a, hsa-mir-378b, hsa-mir-378c, hsa-mir-378d-1, hsa-mir-378d-2, hsa-mir-378e, hsa-mir-378f, hsa-mir-378g,
hsa-mir-378h, hsa-mir-378i, hsa-mir-379, hsa-mir-381, hsa-mir-382, hsa-mir-383, hsa-mir-384, hsa-mir-3940, hsa-mir-409, hsa-mir-410, hsa-mir-411, hsa-mir-421, hsa-mir-422a, hsa-mir-423, hsa-mir-424, hsa-mir-425, hsa-mir-4257, hsa-mir-429, hsa-mir-4306, hsa-mir-431, hsa-mir-432, hsa-mir-433, hsa-mir-448, hsa-mir-449a, hsa-mir-449b,
hsa-mir-449c, hsa-mir-450a-1, hsa-mir-450a-2, hsa-mir-450b, hsa-mir-451a, hsa-mir-451b, hsa-mir-452, hsa-mir-454, hsa-mir-455, hsa-mir-483, hsa-mir-484, hsa-mir-485, hsa-mir-487a, hsa-mir-487b, hsa-mir-488, hsa-mir-489, hsa-mir-490, hsa-mir-491, hsa-mir-492, hsa-mir-493, hsa-mir-494, hsa-mir-495, hsa-mir-497, hsa-mir-498, hsa-mir-499a,
hsa-mir-499b, hsa-mir-500a, hsa-mir-500b, hsa-mir-501, hsa-mir-502, hsa-mir-503, hsa-mir-504, hsa-mir-505, hsa-mir-506, hsa-mir-507, hsa-mir-508, hsa-mir-509-1, hsa-mir-509-2, hsa-mir-509-3, hsa-mir-510, hsa-mir-512-1, hsa-mir-512-2, hsa-mir-513a-1, hsa-mir-513a-2, hsa-mir-513b, hsa-mir-513c, hsa-mir-514a-1, hsa-mir-514a-2, hsa-mir-514a-3, hsa-mir-515-1,
hsa-mir-515-2, hsa-mir-516a-1, hsa-mir-516a-2, hsa-mir-516b-1, hsa-mir-516b-2, hsa-mir-517a, hsa-mir-517c, hsa-mir-518a-1, hsa-mir-518a-2, hsa-mir-518b, hsa-mir-518c, hsa-mir-518e, hsa-mir-518f, hsa-mir-519a-1, hsa-mir-519a-2, hsa-mir-519b, hsa-mir-519c, hsa-mir-519d, hsa-mir-519e, hsa-mir-520a, hsa-mir-520b, hsa-mir-520c, hsa-mir-520d, hsa-mir-520e, hsa-mir-520f,
hsa-mir-520g, hsa-mir-520h, hsa-mir-521-1, hsa-mir-521-2, hsa-mir-522, hsa-mir-523, hsa-mir-524, hsa-mir-525, hsa-mir-526a-1, hsa-mir-526a-2, hsa-mir-526b, hsa-mir-527, hsa-mir-532, hsa-mir-539, hsa-mir-542, hsa-mir-544a, hsa-mir-544b, hsa-mir-548a-1, hsa-mir-548a-2, hsa-mir-548a-3, hsa-mir-548b, hsa-mir-548c, hsa-mir-548d-1, hsa-mir-548d-2, hsa-mir-550a-1,
hsa-mir-550a-2, hsa-mir-550a-3, hsa-mir-550b-1, hsa-mir-550b-2, hsa-mir-551a, hsa-mir-552, hsa-mir-557, hsa-mir-561, hsa-mir-564, hsa-mir-567, hsa-mir-569, hsa-mir-570, hsa-mir-571, hsa-mir-572, hsa-mir-574, hsa-mir-575, hsa-mir-577, hsa-mir-583, hsa-mir-584, hsa-mir-590, hsa-mir-591, hsa-mir-592, hsa-mir-593, hsa-mir-595, hsa-mir-596,
hsa-mir-598, hsa-mir-599, hsa-mir-601, hsa-mir-602, hsa-mir-603, hsa-mir-605, hsa-mir-608, hsa-mir-610, hsa-mir-612, hsa-mir-614, hsa-mir-615, hsa-mir-616, hsa-mir-617, hsa-mir-621, hsa-mir-622, hsa-mir-624, hsa-mir-625, hsa-mir-628, hsa-mir-629, hsa-mir-630, hsa-mir-632, hsa-mir-633, hsa-mir-636, hsa-mir-637, hsa-mir-638,
hsa-mir-640, hsa-mir-642a, hsa-mir-642b, hsa-mir-646, hsa-mir-647, hsa-mir-648, hsa-mir-650, hsa-mir-652, hsa-mir-655, hsa-mir-657, hsa-mir-658, hsa-mir-659, hsa-mir-660, hsa-mir-661, hsa-mir-663a, hsa-mir-663b, hsa-mir-668, hsa-mir-671, hsa-mir-675, hsa-mir-7-1, hsa-mir-7-2, hsa-mir-7-3, hsa-mir-708, hsa-mir-711, hsa-mir-718,
hsa-mir-744, hsa-mir-758, hsa-mir-760, hsa-mir-765, hsa-mir-766, hsa-mir-767, hsa-mir-873, hsa-mir-874, hsa-mir-885, hsa-mir-9-1, hsa-mir-9-2, hsa-mir-9-3, hsa-mir-922, hsa-mir-92a-1, hsa-mir-92a-2, hsa-mir-92b, hsa-mir-93, hsa-mir-933, hsa-mir-938, hsa-mir-941-1, hsa-mir-941-3, hsa-mir-941-4, hsa-mir-942, hsa-mir-944, hsa-mir-95,
hsa-mir-96, hsa-mir-98, hsa-mir-99a, hsa-mir-99b
